# MAP kinase activity

Organism: Schizosaccharomyces pombe
Source: Gene Ontology annotations
Aspect: molecular function
Evidence codes: EXP inferred from experiment; IBA biological aspect of ancestor; IDA direct assay; IEA electronic annotation

Catalysis of the reaction: protein + ATP = protein phosphate + ADP. This reaction is the phosphorylation of proteins. Mitogen-activated protein kinase; a family of protein kinases that perform a crucial step in relaying signals from the plasma membrane to the nucleus. They are activated by a wide range of proliferation- or differentiation-inducing signals; activation is strong with agonists such as polypeptide growth factors and tumor-promoting phorbol esters, but weak (in most cell backgrounds) by stress stimuli.

Genes annotated directly (3):
- pmk1 (MAP kinase Pmk1): enables, IDA (part of cell integrity MAPK cascade) PMID:10365961; IDA (has input rnc1) PMID:12931193; EXP (has input atf1; part of positive regulation of cell wall organization or biogenesis) PMID:17881729; IDA (has input nrd1; part of negative regulation of mitotic cytokinesis) PMID:19279143; 3 more
- spk1 (MAP kinase Spk1): enables, IDA (has input ste11; part of pheromone response MAPK cascade) PMID:15713656; EXP (happens during cellular response to nitrogen starvation; part of G1 to G0 transition involved in cell differentiation) PMID:33823663; IEA
- sty1 (mitogen-activated protein kinase Sty1): enables, IDA (has input atf1) PMID:10398679; IDA (happens during cellular response to oxidative stress; has input cmk2) PMID:11886858; IDA (happens during cellular response to oxidative stress; has input atf1) PMID:12080074; IDA (happens during cellular response to oxidative stress; has input srk1) PMID:12080074; 15 more

Identifier: GO:0004707
Synonyms: ERK1; mitogen activated kinase activity
Parent terms: is a protein serine/threonine kinase activity
